Organism: Homo sapiens
Source: TFLink, small- and large-scale evidence (part 1 of 2)

Targets (6259):
UQCRQ ZNF804A SSPOP BBS9 CCNK GMPR CPSF7 IPO7 TARS3 NEK5 PROZ LRP1B CA2 B3GALNT2 CCSER2 OR1J1 NDUFB1 STC1 EREG ALDH7A1 ALOX5 MTMR1 PRCD PLCB2 FARP2
AUNIP SENP6 LCP2 CNGB3 CCDC17 DPY19L4 PSD3 DNAH10 SMARCC1 DOCK8 PDP1 DMBT1 KCTD3 SORCS3 KDM5B ZC3H3 DENND5B TMEM81 TRIP12 CFAP107 LCMT1 IQCJ ZNF410 ITPR1 NAT1
CAMTA1 UTP6 FAABTP COQ3 SETD2 FANCA RAD21L1 LRP2 APBB2 EHMT2 SESTD1 CEP15 ZIC4 SLC36A1 TBX21 SLC25A53 TRBV3-1 VWA8 GTF2H3 DCBLD2 CARS2 DNA2 RFX3 DEPDC1B NCK1
RPH3AL SHANK2 TM2D3 ZNF827 VSTM4 LAMA1 AVL9 CARNS1 TMEM218 DDX1 GAD2 ADRA1D ALG9 ACADSB GP2 TMEM8B DRC5 FLACC1 ANO4 CFHR5 SLC6A13 KEL CNTN4 PTGFRN PLEKHN1
NOD2 KHDC1 GPANK1 LDLR DEFA5 ZCCHC2 GNL3 NUP214 EIF2B3 MPV17 CAMKK2 GORASP2 CCDC30 CRYGB RTRAF DNAH9 CCDC178 PLEKHA5 STXBP2 NPS IFNG COXFA4L3 NKX1-2 ABR TRRAP
PRIM2 ABCC11 BLNK ENTREP2 C9orf72 KATNAL2 CACNA2D3 FIRRM SPIRE1 DLG2 NDUFS1 NPLOC4 SPDL1 PIK3CB SDHB TFAP2C ZNF610 MYADML2 APAF1 HPGD ATP2B2 LHFPL1 ZNF704 TMEM209 GRIN2B
LDLRAD3 DOP1A MXI1 DHTKD1 CCDC88C NTAQ1 SH2D5 IRAK1BP1 GIGYF1 MAN2B2 IL3RA SMYD3 CACNB4 SELENOP RALGAPB MTUS2 PIK3AP1 DLAT PPID NCDN GNA12 TAB2 NANOG ADAMTS16 LY6G5C
MKNK1 MPRIP SMAD2 MCCC1 ADGRB3 MRGPRD IFITM3 ZBTB44 ZFP91 ACSL3 FAM135B EMC2 HPS4 EMP1 LRP6 TGM1 TRBJ2-4 OR4D2 PALLD PMFBP1 NCKAP1 CCDC66 DNAH8 CDH18 MFGE8
CNOT4 FAM13A TRBV6-8 SIPA1L1 NDUFAF6 SGMS2 TRAV38-2DV8 SNRPA1 STEAP2 IDE AMD1 SV2B RPS6KC1 MEGF6 PSMD12 ZRANB1 H4C7 HLF ANKRD46 ACADM GEN1 SPINK9 YBX3 DEFB128 ABI2
ZRANB3 CNOT8 DCLRE1C TBCK HDAC2 PLA1A ZNF568 AGT YPEL2 CLMN DYNC2H1 HMGB4 FAM76A PTGDR2 CWF19L1 R3HDM1 TOE1 DENND3 IFT74 PIGH PRMT3 LRRC28 ZHX1 NDC80 LRRC52
ATP1A4 RBM28 CCDC69 NCK2 OLIG3 SHC4 RABGAP1 PCNP CAPN6 RPH3A TMEM176A DCST1 TRIB2 RFC5 SERTAD3 FCRL1 ABCC12 SMG9 SLC36A3 ZNF16 SPAM1 MMP20 PLEKHA3 UNC5B SH3BP1
FASTKD1 DNAJC17 GAPVD1 CCDC121 BIVM PARP12 THOC7 SPACA7 TTR S100A7A SPATA2 C4BPB BMP3 PPEF1 FICD CPLX2 ALG8 PNLDC1 FMC1 VWA3A AK8 MSRA ADAMTS19 EDARADD DGKI
RALGAPA2 TMEM181 WDR12 GK5 OLFM1 ATP10A CEP295NL GDF2 MPHOSPH9 ZAR1L CD22 PIPOX TEX26 GPATCH4 HP1BP3 TGM5 DCT NARS2 PAX9 AUTS2 FOXJ2 ZC3H15 ARGLU1 CLRN1 USP54
DPYSL5 PRR23C TM4SF20 CNTRL CD226 ECPAS TRAJ54 FAM229B GPR143 CLVS2 FRYL DIO2 TLK2 DLEU7 LIG3 TULP1 COMMD9 ERICH3 USP48 SURF4 PCYT1A HACE1 IDI1 MAP4K4 IDH1
NUP210 KATNBL1 STX6 PHTF2 CDK14 AKT2 LOC100505841 APPBP2 SMLR1 HOXC13 TARDBP STK40 SGK3 OPHN1 AOPEP PDCD6IP ZMPSTE24 PTCH1 BCL11A POC1B AGAP3 P3H4 DHX30 SLC4A1AP RPSA
FGD5 WFDC10B POLR3B FAM204A WWC1 CERS5 AASDH SORBS1 MPHOSPH6 HSD17B10 MCRS1 CLDN11 RNF41 ERCC1 CYP7B1 DNAJC11 TFB1M NRCAM SPRR4 ZFP37 ZNF510 ENAH KRTAP19-3 CCM2 CCDC141
MRTFA HEATR3 MBTD1 DNPH1 NFIB VGLL4 PABIR2 MICU3 ZNF317 CCDC188 EIF2S1 PTAFR GUCD1 RNF138 EOLA1 SH3GL1 H2AC7 SMIM26 DET1 SRGAP2 SLFN11 SETD7 MFF CNOT2 FNDC11
SNX31 CD3G GSAP ZBTB34 TCEANC MAD1L1 ZC3H8 DAB2 PTPRG HSD17B11 PCF11 LCE1B CFAP97 STX18 ZC3H7A CHRM5 BCO2 PGAP3 NECAB2 FAR2 TTI2 CAPRIN1 RBM39 TAF1A BEGAIN
SLC35F1 DSE ARMC9 PTCD3 SMAP2 DUOX2 NDUFB2 TBC1D1 CYP2E1 ARPP19 SELENOM TBC1D5 LARS1 JPT2 AVIL FAM218A PTPRN DNPEP OTULIN FBXO48 GDPD4 MED23 TMC1 CNN3 CDH20
DPP4 IL10RA NUGGC ZHX1-C8orf76 CLCN7 SMG1 NETO2 CDH24 SERPINE2 EGLN3 PGBD1 WWOX DELEC1 JKAMP TPD52L1 KMT2D XPNPEP1 ADCY10 RBPJL FAM114A2 A2M CUEDC2 PIBF1 SNRNP200 GLI3
BRD2 TNK2 ITGA4 THY1 TRGJP1 P4HB NCBP3 TOX2 FGF1 AOAH FAM32A ACTR10 SMAD3 GLRA2 HNRNPUL1 HCFC2 STAMBP MTNR1B TUBGCP4 FRMD7 GHITM MRPL44 WBP2NL ACTRT1 FAM13B
HDAC6 RAB32 FHIT SUCO RDH12 PARVG LRRC47 UBQLN1 MYO5A DPPA4 PDE8A SSH2 UROS MTOR DNAJB14 NFU1 TMEM259 PTGR2 RCN2 SLC13A4 MRPL37 CLK2 ATP7B DSCC1 STRIP2
TRMT61B MALT1 DDX19B OPA1 DEFB1 SKA2 DCAF6 ETFBKMT EEF1G HNRNPU MMS19 ILF2 ALDH1L1 CYB5R2 TTC13 KRTAP22-1 REELD1 IPO4 ZNF761 KMT2E SIDT1 SMURF1 UBXN7 YTHDC2 DHRS4L2
AK2 HPSE2 MKRN2 GLB1 AP4B1 KDM3A HSPA9 SLC9A5 FAXDC2 YIPF6 C6orf52 MEF2C SLC67A1 SRA1 MGLL CLASP1 EFEMP2 CYTIP TMEM130 COG6 GOLM2 TMEM168 SERPINA6 SLC22A23 PRELID2
RASGEF1C ZNF557 RSBN1L AIMP1 HYDIN IMPACT DENND6A INO80 MACROH2A1 COL16A1 TARS1 STX19 URI1 TTC29 L3MBTL3 TTC7B ZNF573 MCU SLC39A11 NUCB2 JAKMIP2 MAS1L RTN4RL1 NCOR2 HIF1A
H4C1 APELA DMAC2 LOC400499 TMEM132A TBXAS1 RHEX PAPPA2 CCDC3 UMAD1 ELP2 ANKH ABCB5 CNIH4 EOGT CHFR ZPBP TTC9B BCAR1 MRPL30 STOML2 TM6SF1 IFT122 POLA2 GGT1
SLC16A9 ZNF584 CCDC146 DHPS RAD51AP1 IL22RA1 BANF2 PRDM2 QRSL1 PRKAA1 BEND3 PGBD5 PPP1R2 PTPN21 TCF15 PLA2G2D NDUFAF5 TBC1D7 C1QTNF1 CEBPZOS TESK2 GMDS NAE1 PRPS1L1 MRLN
FAM110B STMND1 IL3 OR1L3 ARHGAP19 LIX1 YPEL4 MAB21L3 CAMSAP1 PPIL3 SNRNP40 THADA ADGRL3 METTL16 SNCA HPF1 SSTR3 ADPGK SEL1L AKAP9 ARHGEF10 ISG20 OR52B4 BAG1 MTR
PTRHD1 MYL1 MTG2 EXPH5 BLOC1S2 DUSP21 CCDC25 TMEM120B GTPBP10 TBL2 EYA1 MARK3 F11 NAP1L4 RBM34 KRT6A ORMDL3 TTLL7 EXD1 PTGS1 TIAL1 PLIN1 CCDC150 GIT2 RBM4B
CEP120 XK USF3 XKR9 ZNF433 DLC1 ZC4H2 ZNF879 GPA33 TMEM182 SLC25A42 UBAP2 G3BP2 NMNAT1 WDR41 DNAH14 CFAP91 DTYMK TSTD3P SF3B3 FAM156A HSCB NCAPH IGHV1-69-2 ATP9B
TNR BUB1B MAP3K9 SGSH RBP1 TBC1D29P CRIM1 GID8 HSPA6 FPR2 NOD1 ADD3 LTK TMEM63C SLC12A8 GABARAP RND3 CACNA1A NDUFAF2 FBXO31 LOXL2 TRAPPC8 RPAP3 TSGA13 SPIDR
TRMT9B FNTA ZEB2 LDHB KIAA0040 VEZT PDZRN3 CENPT OPRK1 BPIFB4 PRDM15 OR1S2 ZNF431 VXN KPNA4 SP140 DNMT1 F13A1 GABRP MEP1B FBXO7 ZNF846 PGAP1 STX8 RNMT
ADAMTS20 MARCHF7 FSCN3 TMEM106B ZNF714 TRBV4-1 CC2D2A NOL10 CELF2 DTX3 FGF9 CRLF2 GYS2 FCGR1A MAP3K21 PKN2 SMIM8 SLC35A1 JAM3 ZNF322 ECD KATNIP TMF1 DLGAP2 C1orf198
BACE2 CCT8 THSD7A GPC6 VRTN PREPL OR3A3 PCCA MRPL1 PCNX2 TTC39C NUAK1 SLC17A8 TXNIP SMG5 PRSS48 TCL1B DIAPH1 CALM3 GPR19 PRAMEF17 MTRNR2L8 ASXL2 INTS6L ELP3
FAM47E SLC2A5 DCBLD1 PPM1M LILRB1 PPFIBP1 CNOT10 BAZ1A RB1CC1 MITD1 AZGP1 IGHV1-45 SOX6 MRPL35 NIPAL1 IGSF23 SLC4A2 KIAA1328 TXNDC15 MRPL53 VPS53 SNU13 PATE4 SCGN BRCA2
LMO3 LMBR1 GLOD4 NCEH1 PPAT EXOG TRBJ2-1 COA8 RBMS2 C22orf46P SERPINB13 HEPACAM2 TBC1D16 EIF1 ADAM28 BEND4 BMI1 C11orf65 ARFGAP1 POLR3C MLH3 VPS37B DHX32 IGSF22 MRC2
KIF6 EPOR PRKDC ST13 CFAP69 PHF20 MT-ND4 FAM20B TMEM237 WFDC1 HNRNPCL1 CCDC15 DST LSS USP45 CSRP3 HBS1L ATF7 MTCH1 SHLD1 TENT4A ADGB PCMT1 CXCL13 TEC
GPR21 PHF12 NOL11 ASPM RCN1 CHRDL1 CLASRP CD3D CYP4Z1 CLEC1A CCT6B CCDC80 GLT8D2 RAB3GAP2 HNRNPAB LINS1 UBIAD1 STAP1 FOCAD ZFX ZNF142 SCHIP1 DERPC ARMH1 LPO
SLC22A2 FAM180A CCDC122 CSDE1 SIK3 PADI1 KIF23 EPX CTSC CDK6 LPCAT2 KNTC1 CYTH2 CCR6 OPTN ARIH2 PARP9 WDR91 SARM1 DPYS KLK3 DCAF13 ETV5 TAF7L EIF4G1
LHX8 TLN1 PAH C1QTNF2 DNAJC12 PRRG1 HMBOX1 SOHLH2 PCDHA7 RBBP4 HK1 CD33 UNC119 BTN1A1 XRN1 PHAF1 PTPN12 DNAJB4 G2E3 SRPK1 AQP4 NFATC2 WDR59 TRBV11-1 ECM2
KDM1A THAP5 ATP2C1 OCIAD2 CYP4V2 MYZAP RPA1 PCM1 HYLS1 KAT8 PDPN STRAP TENM2 ARMC8 DNM1L TMEM176B OGT ALKBH3 PELI2 KRTAP19-2 YIPF7 ST7L ADGRF1 AKAP13 DDX60
NEGR1 ATP1B3 PDZD2 PTK7 HOXA9 RPS8 DNAJA2 TEX264 STT3A PLXNC1 PCBP2 RAB30 AMY2B CCDC27 SETD5 RETREG2 STEAP4 FAM234A AADACL4 MYOF ZNF85 PALS2 ENG TSLIG3B NRN1
MGP BRINP1 RPL22 CLCC1 USP17L24 B4GALNT1 MT-CYB NRP2 DIRAS2 TAC1 HLTF LYZL6 PRKAR2A PLEKHA2 PCMTD1 SSX2IP CLEC4F IGSF5 ABHD2 BKGD PRKD1 RBCK1 DNAJC16 IGFL2 SNIP1
TRAP1 PRC1 PCP4 ATP6V0C DROSHA PSMD6 BEND7 SCGB1D4 TMC7 PPP5C PEX39 LRRN2 EHMT1 SYCE1 ZNF841 SELP DENND4A ABHD4 PTGER1 RTKN ARHGEF12 SETX IL12A PIGB VAT1
ZNF682 ZKSCAN7 CAGE1 FEV HS3ST3A1 SDE2 TMED1 MYO1H TACC2 APOBEC3A CNNM3 UMPS OXR1 GNPAT KIF13A GJC1 NRBP1 BIRC6 SPNS3 SELENOF FBXW10B NAP1L1 RIPPLY1 STAT2 DACT2
CDK8 MAPK9 XRCC1 SLC5A2 RFX1 GFOD2 API5 SLC15A4 SLC12A6 EZH1 H3C1 NR1H2 GNS ACTG1 PIK3R3 SAFB2 ZNF106 ASGR1 TRBJ1-6 BDNF TRPC7 RPS6KA5 EML1 ATP2C2 PHACTR2
PGM2L1 NME1 TMEM154 CD276 H2BC4 NSD2 CBFA2T2 CNEP1R1 RFPL2 KPNA6 HMGCS2 ZNF165 GAP43 MROH8 PDE3A NOSIP FHAD1 KCNIP1 CACNA2D4 CT83 PCDHB12 ALAS2 MAPK8IP1 VGLL3 SMC5
ARAP2 ADGRG3 OR3A2 COL4A6 DNAJB9 ZDHHC9 ADAM22 KIF4B PCK2 WARS2 CHMP6 ZNF684 HOMER3 VPS13D VPS13A PITPNC1 ECHDC3 PARP11 HTATSF1 SLC13A3 RBPJ NRG1 CCDC57 POM121L2 OSGEPL1
ANO1 ZNF30 BRINP3 VWA7 ZMIZ2 UBA2 IPO11 PXYLP1 RIT2 SDK2 RAG1 DNAJC7 ARHGAP28 BCLAF3 FAH URGCP EIF2AK3 REV1 LILRB5 NLRX1 VPS72 ADCYAP1R1 FBXW8 XYLT2 MORN5
MLH1 RNF10 SCN8A TTLL4 RPRD1B USP6NL RFK MRPS10 C18orf54 PBRM1 STAC CTNNB1 MAP2K5 DGLUCY ESYT2 SATB1 ZSCAN9 SEMA4B PIMREG ASIC1 METTL15 PRPF3 ATXN2L PPP1R36 LRMDA
BPGM CHKA GSPT1 ZNF233 CAD FBXO16 CEP295 GABRQ LARP1B MALRD1 PGBD3 SND1 PDE9A SEC24D GBA1 DDX25 APP GIMAP5 ZNF724 ZNF493 GPM6B RHOH FAM20A NDP METTL6
OAS3 PCNX1 KIRREL3 FSTL1 SOCS4 KIF5C FAM110A TBC1D4 NAA25 CLN6 PJA1 DYRK4 TYRP1 JAKMIP1 MRPL16 OSBP NFATC4 EPC2 ZFYVE28 USP30 ZNF462 ZNF623 ACTN2 XPO6 MAST4
TBCD NOS1AP ZNF451 RHBDD1 KHDRBS3 CEMIP2 KIR3DL3 ELFN1 GLRX2 RIPOR1 MON2 CPXM2 SNX1 FKBP3 MTMR3 AEBP1 ANAPC7 CFAP53 SPAG1 UBE3C VEGFB LCE2D ZFP36L1 DRD2 KIFBP
DDX42 NPAS3 PPP1R1A GLS2 TMEM45A CAMK2D SULT1C4 EPHX2 APBB1IP IGHG3 ZNF385B CERT1 CCDC102B ADGRA1 FATE1 DGKE TEKT3 HTR3A AGR2 TSPAN6 CEP170 COL5A2 HNRNPUL2 CHD9 CTSG
CAPRIN2 CCDC152 SKA3 SAMSN1 PACS1 C2orf92 FGFR2 SPTLC2 TMUB2 SERPINA1 CYP27C1 RBM25 NHSL2 RPA3 INPP5D MDM2 ZNF620 EIF2AK2 C2CD3 SEC61A1 HAVCR1 DPY19L1 CYP4B1 RGS6 SPG11
ACKR2 FRG2C ZSCAN18 HMGXB4 ASB4 LOXHD1 GRAMD1B SLC39A9 MSI2 VCX NR2C2 ACP3 HSD17B6 SUN3 LYLDT1 CAPN8 MIPOL1 PGA3 AURKC CDK12 ZSWIM4 TSHZ2 FBXO39 CBFB SP140L
GAGE13 TFDP2 KTN1 STIL GRAMD2B PTPRM CLPX MFNG BZW2 NEB SLC5A1 PDZK1IP1 KANSL2 ANK3 KRTAP16-1 CDKL5 DTX1 FBXW4 GTF3C5 PHACTR1 FAF2 EHF STRADB FCRL3 ZKSCAN4
MEIOC PAPOLG CCDC142 NOL8 MREG RPL7L1 KLF7 GGH ESCO2 GTF3A NLRP3 TMEM200A TLR10 GPR171 SNX25 CCDC138 CCDC180 ERC2 IFIT3 MC5R MARS1 PXDN ENY2 TAS2R60 XPO5
KLHL20 SLC14A1 NKX2-3 CANX TRIM23 ASTE1 FYRD1 TIPRL CNNM2 MAP3K2 SHROOM3 LURAP1L SFTA2 FAHD2A MYL12A RGS2 IL31RA CD2AP BAG6 BCKDK TMEM87A SPRR1B CPSF4 VAMP3 DUSP6
CENPP PRKD2 EFL1 FAT1 SNCAIP CD8A AKTIP RETREG3 SH2D6 ARHGAP17 CBX6 SPMIP8 SNX12 TRBJ2-5 SACK1G PPA1 CFHR1 SLC13A5 PAIP1 SHPRH TULP3 PRDM1 SYCP2 KIF16B NLRP11
VIM SERTAD2 PSMD2 DENND1C ADAM9 AP2B1 GRM4 TRAF3IP3 MTRF1 H2BC12 DAPK3 PPP4R2 VSIG2 ERGIC2 LIFR OR10G7 TRAPPC11 TRBJ2-2P ECSCR ADAMTS3 CDK2 DNAH11 HMBS HTN1 PLA2G2F
AP2A2 TANK ZFYVE1 INPP4A KIF21A OR8S1 CEP290 CLCA4 ARL1 ZNF175 NSL1 MASTL STX16-NPEPL1 B3GAT1 SH2D4A IGF2R TSACC C1QL3 ITGB3BP TRIM59 PCCB HMSD HSPD1 KLRG1 THOC2
C5AR1 KIF27 ZNF91 CYP4A11 ZNG1A PTP4A2 TRBV6-1 GNG4 HOXB6 MFSD11 PHYH CDK18 CXCL2 SLC67A2 SORL1 DCAF8 CBLN2 WASHC3 GPATCH2 TCERG1 COPZ2 FYN ANKFY1 FGG SERAC1
ATP11B NPC1 TMBIM1 MEAK7 CLDN14 MS4A8 LRCOL1 IFT88 ARK2N ZWINT KCNB1 LRP1 UEVLD OGFOD3 MSMO1 TSC22D1 THAP12 PRDM6 ADGRV1 NR1I2 ZNF273 C11orf71 SIGLEC8 JADE1 MPP7
SDK1 ARFGEF3 TRPC4 NDST3 FYB1 EIPR1 MAML1 WDR20 SLC15A2 SLC36A4 GDF15 MGAT4D C11orf52 CAMK2N1 ZNF432 INAVA FEZ1 XKR4 SCN7A SCN3A NPEPPS GFM2 GNPTAB DENND4C CALM1
TMEM254 SULF1 ADRM1 GARIN5A DRG1 PSG4 GDF5-AS1 KCNN3 TAX1BP1 NIF3L1 TP53BP1 IWS1 NGB ST3GAL2 NAA50 USP38 PGS1 POR CHRM2 CPS1 TPR NMT1 SYT17 MEST REEP3
CSTF2T TPD52L3 EIF4E CTNND2 RAP1A EMC10 TXN2 IFT80 KRTAP4-4 KIAA0825 ADIPOR2 MGST1 TRPV5 NAT10 BTRC SPATA8 VPS26C SNRPF ZNF804B SPTBN1 DTNA GPR6 C7 PTCD2 HM13
SEL1L3 ATP1A2 WFDC6 BEND6 FOXP4 EXTL3 FBXO3 DKC1 SLC22A11 RNF13 EIF5 GABBR1 TCAF1 PNN FTL PER1 FCGR2A VWA5A OR5BS1 DUS4L MX2 KIAA0513 PXN ARHGEF2 PIGL
SLC16A1 EPB41L2 CKAP5 WSB1 GINS1 CFAP58 CDH26 MAGT1 ARL6IP6 PAPOLA RGS22 DMPK ITIH1 SELL GSK3B ZNF582 DLGAP5 PLEKHF1 MTMR9 WDR62 SLC33A1 CPNE7 OGG1 POLB ZNF260
BCAP29 ZDHHC17 IGHV3-53 LIPC ASAP3 IGLL1 TMEM39A PRKRIP1 FGD3 BPIFB1 ZNF567 USP17L18 RAI14 FOSB NUP35 BCL2A1 IER3IP1 RANBP9 TMPRSS11A MS4A4A DEFB126 COL4A1 VDAC2 ACSL5 SLC26A4
AFAP1 TENT2 ADGRA2 QDPR GJE1 EGF KLHL3 APOBEC3G HEXB SLC9A7 TARBP1 FOXM1 SLC3A1 CHGA LRRC69 RTTN ATG13 TTYH1 APOC2 RSRC1 ZNF280D UNC93A ARPC1B PNPLA2 NABP1
ACAA1 ANGEL2 C5orf34 BMP4 RTN4 PSPC1 YPEL3 TERF2IP HERC6 COL1A2 SPRED2 ACSM4 KARS1 ICE2 GPC5 TMTC1 NR2E3 P4HA2 SF3B1 CPSF3 SERPINB5 MNDA RRP12 DCN LAMA3
GCNT3 APLNR TRBV4-2 MED14 SMAD6 AHCYL2 CALML3 EPHX4 SEC23B NOPCHAP1 HRH4 ALDH8A1 FCRL2 CRYZL1 NFYB ERH CLTC TCIM ZNF26 POLD1 YY1 C1S RBBP5 NME8 FPGS
DEFB110 TRAF3 SERPINA10 FAIM2 ITM2A CEP192 ZNF875 COX20 PRMT2IP CTNNBL1 TRPV6 CST8 MBD1 ZNF443 TMEM253 PHB1 SRRM4 DNHD1 GJA8 DERL1 C4orf54 DSCAM POLQ GHRHR RBMS1
AGRP CHRNA5 ELF2 RORA MICB ECT2 OTOF PRR11 ASAP1 ATP6V0A4 NXPE4 ITGBL1 PPP3CC MRPS27 MAP3K20 NOL12 P2RY10 IRF8 KDM3B ZNF676 ARHGEF38 ARL5A MYH2 SMAD9 RGS9
NABP2 RNF43 STK36 NAA15 VIPR1 SENP3 PKIB TRIM69 PRSS35 GAPT CYP4F8 MAP3K15 HIPK1 UMOD MPO MAT1A TM2D1 RARS1 IGF1 PCDHGC3 SUPT6H DUT SLC38A9 CP RWDD4
NAPRT SLC2A14 HINT1 PPP1R12A HSDL2 UBE2H TIMM44 HEATR9 UROD CDIN1 CCL8 CDON QTGAL TPGS2 PCK1 UBE2D3 MAPKAPK3 SYNRG PWWP3A SLC3A2 IMP4 GNB5 OR2C3 ADAMTS10 AIFM1
CMC1 ABCC3 CYRIB ZNF397 GPAT4 GTF2A2 RAB3IP MYO1D TAAR2 UNC50 SFXN5 NCBP2AS2 MROH7 TTC12 CD3E TRPT1 ATP5MC1 STK25 TRAV7 LIAS LRRC59 OTUD7A NACA CHRNA3 CISD2
PUM1 PRRG2 REEP1 KIAA0319L PLSCR4 NDUFAF4 MANBA WASF1 CDYL2 SLC11A2 CRHR2 MBTPS1 TSN TADA3 TMEM40 QSER1 USP43 ZAR1 SCN3B AKAP1 CLLU1 UQCRC2 MRM2 TSSC4 BTD
CLVS1 EMC4 CRLF3 UPF1 COA5 STON1 MACF1 TTC22 RCOR3 OR5AP2 HOXB5 TMEM233 PLAGL1 HIP1R EIF4E1B SLC4A5 WNT5B IGHD6-13 UIMC1 TEX15 SETD3 ANAPC1 POLE OSGIN2 RAB27A
LGI4 EVC MAP1A NDUFAF7 MRO RAB5C PLEKHG2 NCOA2 GARNL3 RPN2 ROBO2 ECHDC1 CLN8 OR8B12 PPL ZNF680 CEP55 IGHD3-10 RIMKLB AP3S2 SH3BGR SLIT2 PSMA3 AGXT SMARCAD1
GIN1 PLD1 CCL16 NQO1 RBM23 ITGB1 GPR155 CCNYL1 GFM1 PPP1R13L SOS2 ADAMTS6 RIN2 NNT CASC3 PLXNB2 OR4N2 WARS1 NSUN7 RNF175 SRBD1 NAB2 NTF4 H2AZ1 LIG1
SLC31A1 SH3RF1 OR2B2 KREMEN1 TIMM21 MAP2K6 PRDM4 ZNF24 PLEKHS1 FYTTD1 SWAP70 RBIS GLDC SCLY OPN5 DOK7 CABYR PPP4R3B TTLL9 MED13L UGT1A1 IGHV3-23 FUS FYB2 PMS1
TADA1 NOLC1 NUP160 CENPU CREB3 AMPD3 CYP51A1 HDGFL3 DIABLO TDRD7 RASSF5 FAM168A ZFP91-CNTF ZZZ3 ZNF474 MBOAT2 OR6C75 ACVRL1 TNFAIP2 FBN1 HEXA MRPL52 TOP6BL NADSYN1 VPS11
RBM24 SPATA4 DCAF4L2 C8orf88 DYNC2I1 EXOC4 OR8B8 RNF144A CD200R1L HNRNPK RBP2 GDI2 TFRC CASZ1 NPHP4 MBD2 ZBTB8A CMKLR2 ROCK2 TERF1 CDAN1 RERG CAMTA2 RCC1 SF3B2
ZCCHC8 ZNF473 NOCT NKX2-8 CERS3 CNTNAP1 BABAM2 MON1B MID1IP1 UNC93B1 CPA1 TLL2 VPS4A JHY GCC2 RPP30 NT5C1B CACHD1 PC NTRK3 GSN TRDC UCN3 ELAVL2 C3orf36
PRKCH CAPN14 ERBIN ZNF608 NR1H3 SPAG16 CRLF1 LARP1 ATP6V1A ADGRG7 NOSTRIN SLAMF9 SYT10 PLEKHM1 COQ9 KSR2 TFEB SSBP3 ZFYVE19 NUP107 CPNE3 RPS6KA1 COPS5 EFHC1 SPRR3
ZNF222 CDC73 SLC22A31 NFATC1 SPOCK1 ANKRD66 SMARCD1 SERINC3 CEP43 MSL3 TDO2 MTRR GGCT RDH10 PAPSS1 ACACA CSNK1G1 AP4E1 S100P BRCA1 SLC47A1 GTF2H1 LSM5 CHODL HYKK
SLC22A5 PDCD4 MYBPC1 SMAD7 CARS1 TMPRSS2 SNRPN MED8 PLXNA4 RAD9A SAA4 KRTAP19-1 RAB20 SRPK2 TMOD3 PRMT6 TCF25 FGF7 MBD3L1 FAM186B ANO10 GGNBP2 SRPX2 COL4A5 MLANA
RPL5 SMC4 LYRM1 VAV3 GPR158 KRIT1 TCEANC2 FGD6 ODF2L MRPL13 ZNF540 TEDDM1 CEP83 OAT STK11IP VTN NDUFS7 ADAMTSL1 DMAC1 SVOPL KPNB1 SHOC1 TNFRSF25 DENND10 CBR1
SNRNP27 HLA-DQA2 CSPG5 RNLS SH2D1A DMAP1 SKIC3 GRHL2 TRABD2B SAA2 ULBP1 CLNS1A ZC3HAV1 TOP1MT TRMT1L SNX8 KCNK9 PPM1A CCNY MACROD2 PICALM ATG7 TNFSF8 PPP2R3A RAB5A
IKZF4 SYNPO2 MYH9 PEX19 RAF1 AOC1 SP110 DYNC1H1 DIP2A USP34 FOXJ3 TMEM45B ASIC4 LCE3D STK32A FLT4 OR5T1 ZNF232 TRAV13-2 GAS2 HSD17B7 SMAD1 TSKS RPTN ENTPD4
TMPRSS7 ENPEP GOLGA8J HOOK3 CDC14A TCF7L2 ZDHHC6 LRFN5 RLBP1 ADHFE1 WDHD1 ASXL1 ZNF560 CLPB KLK6 AFF1 ORC3 BZW1 TUBB4A CA13 IGKV1OR2-108 LAS1L OR4K1 THBS1 MGAT4A
HACD3 CCDC91 FAM177A1 SCP2D1 C1orf87 AHSP EIF3L ZNF775 PSMA5 DDX18 PDGFRL IVNS1ABP RAB39B RRP1B OTOG CFAP61 SLAMF1 WDR48 CD101 KIF3B POLL SEMA4A PRAMEF20 LRRFIP1 MCM7
HEY1 PLEKHH1 UGT2B15 ADGRF5 CCDC136 ETV4 ZNF782 SRRM3 GCNT1 ZNF592 UBQLN4 NADK ZIM2 TUBE1 PPCS RAD51C USP14 GSKIP VPS50 CECR2 AK9 RRM2B ACIN1 NUCB1 GRM6
KIAA0319 COQ7 ZNF571 SAG OSBPL1A MBD5 XRCC5 HNF1B SERPINB6 CDH13 PRUNE2 MOB3C VSIG10 ST8SIA1 MUTYH IGHM POLN DACH2 GDPD2 HPS1 DAP3 TRAPPC13 DEGS1 EML4 ZC3H14
CDKN2B SF3B6 IL10RB SGMS1 CDH10 R3HDM2 DNAJC25 LRRC4C FRAS1 ACE2 ETFA EPHB1 KCNIP4 FASTK ATR RRAGC GABPB2 ZNF275 TENM1 S100PBP DPCD PIGX SLCO4C1 SIX5 TMEM179
PRPF40B CRHR1 PPP1R26 PI4KA FER PRSS55 CLSPN SPINK6 ZNF254 NUMA1 MYH1 AJAP1 SNRPD1 TRIM35 RANGAP1 SCOC REG3G CAPZB CLU MPZL1 ESRRB CEMIP SEMA6D ADH4 ELF3
PAQR3 CDK13 LRBA LPCAT3 PTPRD NTSR1 LTBP3 EWSR1 GFPT2 CD53 BIRC8 NIFK PCDHGB6 MT-ATP8 NOB1 TRAPPC2L RIIAD1 EPCIP MAPK6 CCDC74A MTMR14 TP53 C1QTNF3 C12orf60 SLC6A4
TRIM41 SLC18B1 SNX4 CDKL1 ERCC4 SMIM35 FANCD2 EEF1B2 C18orf21 OR4D11 QPRT NFAT5 XIRP1 KNL1 STAG3 ZNF770 ZNFX1 SYT11 IL9R WDR36 MT-ND3 GOT1 THRAP3 OR2H1 METTL13
OR10H3 TMEM25 CPSF1 EDC4 CTXN3 MCM4 NAT2 COG4 ABCB1 FFAR2 NAPG TMEM100 C10orf53 CIAO2A RABGEF1 IGSF10 CCDC14 ZNF565 MYD88 ADRA1A TSSK2 DONSON PHOX2B NCOA7 TP53BP2
NCSTN RIPOR2 SCNN1B VPS37A ATG16L1 POU2F1 INO80D ACSM2A MCM3 GALM DSCR8 BLCAP ARFGEF1 CYP2C9 PDX1 TOP3A SALL4 ATP5MC2 PGK2 PIK3C2B CRTAC1 ARHGAP11B ASPDH TOM1L2 ZNF677
GJB6 PPFIA1 APPL1 DLG1 RNF220 COG1 PTPA TAF4 DNAI7 ING5 ARHGEF7 TEAD2 SERPINA12 FBXL4 LRRIQ3 MED15 DKKL1 ZBTB4 SPICE1 SHANK1 MSH3 TAMM41 SDR42E1 ABHD16A CNIH2
SSUH2 CDKL3 FERRY3 KCNH5 NAA30 GIMAP1 DMKN PATE1 CORO2A TIMELESS TMEM41B MAPK4 SDR42E2 C17orf75 GEMIN2 IRF2 H2BC3 RYR3 FLOT1 IFI16 ATM HSPA2 EPRS1 FAM234B NEIL1
FHIP1B AMFR LRRC37B KANSL1 CPNE2 RNF157 DDX55 CD44 MFAP5 CASK DNAH3 ZNF430 ZSCAN31 MED13 HERC2 HRAS NPY2R TFIP11 HDLBP LARP4 PRSS51 PRSS50 COX18 BRF2 PIP4K2C
SEC13 TMCO2 CAPS2 ARPC3 SMARCD3 TXNRD2 EPS15 NUP85 SUB1 TFAM ZNF831 SCGB2B2 KRABD1 JAKMIP3 LAMTOR2 UBC RPL7 CBX3 GLP2R SLC9A6 ACAD10 MAGI1 TARM1 IMMT CNGA1
HEATR5A MYO7B H2AC1 CSRNP3 PIEZO2 DGCR8 TAB3 ANKRD28 TRAV8-6 UBE2D4 CLGN DICER1 GNA14 MACROH2A2 SLF1 HECA LARP7 TRGJ1 REV3L PAK2 TRIM67 LVRN ATRX APBA2 DRC10
ROBO1 PANK1 PABIR3 CNBD1 CBLIF VGLL1 ADAR MTMR7 PRRT4 FAM133B RAPGEF2 EP300 KDSR PBOV1 TERT PAWR FAM76B C5orf63 EML2 SLC34A1 TRIM25 JMJD1C FAP TAMALIN NRXN3
EIF3F REC114 CRTC3 KDM2A ARHGAP24 TTLL5 LIN28B KCNMB1 TRAJ61 SLC38A6 PARP2 RASSF8 MTCL2 PTGR1 CCDC112 MCC SLC25A12 NKIRAS1 COLEC12 G6PC3 RAPH1 QPCT TCP1 SESN1 COLGALT2
RBPMS BAIAP2 RAPGEF5 ALKBH1 PABPC1 CUX2 KRTAP21-1 FST IL33 GINS3 MPDU1 PTPDC1 COL12A1 SEL1L2 CPLANE1 SARAF BRIP1 ERCC5 ASB18 PAGE2 SORD TK2 UBA3 SBDS TTF2
TRAJ19 EIF2AK1 RAB6B ALDH3B1 MT-ND2 RGSL1 ALG6 PLA2G12A GCNT4 ZNF669 PPP1R16B CCDC126 DGKD CYP26B1 CD86 SPG7 RXRG RBM10 IGHA2 PABPC4 LINGO4 FANCM PIP5K1B CFAP300 COQ6
SNTN TRPC5OS H1-2 SAR1A LCOR RNF44 CAPN10 OXTR UBE2V2 SNAP23 MPPE1 PSMG4 CRIPT RTCB PRRC1 DOCK9 CYP24A1 CD46 CENPK SLC1A6 GABRA1 CCNL1 ZDHHC13 CRBN ARHGAP5
SLC71A3P DENND4B MED30 SCN2A VPS35 HTR3B IGKV2D-40 NUP210L EIF4ENIF1 DNAJC5B APOL3 SPATA13 STXBP6 HERPUD1 BLTP1 RBM6 PXDC1 TMEM123 SYNE2 PABPC3 MYOCOS JAK1 BTK CTSS ACTR3
KRT8 ALG13 TRGJP2 GAD1 DNAI2 CDK15 TPRG1 OCIAD1 PSMD1 RRP8 SLITRK3 MCF2 CAB39 USP33 ADAT1 INAFM2 MAP3K3 STK31 UCKL1 EXO1 RIOK2 PWWP3B CLEC6A SPSB2 WDR31
RPL11 MYCBP2 RPS20 USP1 CDK5RAP1 CALCOCO2 ITGAM CGA LGALS3 GRHL1 CATSPERB HEATR5B GIMAP6 CDC6 CROCC MAT2B PDE2A SLK ADTRP NT5C2 DEPDC4 SCRT2 IFRD1 BAG3 UQCC6
CSMD2 DHFR2 MAGEB10 GTF2F2 BCL2L13 MAPK7 RIC1 ACAN GZF1 MSANTD2 CPVL ACSL6 TMEM268 OR51G2 TPK1 ASRGL1 LIMS1 ECHDC2 EXOC5 RMDN1 ITGA9 LPIN1 PRKACA STOX1 NLN
ZNF75D PEX1 C2orf80 NFIA IREB2 FBXL7 SYPL1 OR56A5 GK2 MIMS1 LHB HDAC11 OR5H2 FBXO8 BRWD1 DNAJC25-GNG10 GTSF1 BTBD9 BRF1 PLCB4 ZNF43 OPRD1 EFR3A OLR1 PLCL1
MGMT PGAP4 RBM45 EP400P1 NSMAF ST6GALNAC2 CD2BP2 FAM161B TOMM22 COCH IYD CDK9 FAM217A NDFIP2 PPARA NT5E TTC32 AGL PCDHGA2 JRK PPP1R12B TRIM28 MKRN1 BEST1 FRY
LRRC49 ANKRD6 DCHS2 GPN3 NAF1 SLC46A1 ZNF75A ADCY2 CDC27 PCTP SMIM23 CPM PRPF4 KIFC3 BTG3 MAP3K14 CCL18 PLA2G12B GABPB1 LIMCH1 GPR87 NOX3 PDLIM2 MYT1L SLC35H1
FKBP15 FAM120A ABCA8 LNX1 ZNF10 TPMT UGT2B4 SINHCAF MAGEC3 SHE RNF11 RASSF1 ACAP2 CMAS SLC26A7 ROBO3 ACAT2 PSMD13 COA6 BLM SHROOM1 HOATZ FMO1 CD1C HOXC8
SNTG1 NCKAP1L NRK USP9X FARP1 OTULINL PRMT9 AGXT2 ITPK1 ADAMTS18 FIP1L1 CHAF1A TPP2 OPN1SW SLC22A25 NPHP1 FRMD3 VMO1 H2BC13 ELMOD3 CRTAP NRXN1 ST6GAL1 DMRTA2 FGF6
TRAJ2 NRP1 MTAP USF2 CLEC2D NAMPT SIRPD POGLUT1 DNTTIP2 SPATA6 GABRR1 ROBO4 AKAP19 AFDN ACSM2B IL38 FOLR1 ADA EML5 NT5DC4 TRPM3 TNIP1 ZGRF1 CDHR1 ZDBF2
MMP8 DCTN2 IGFL3 UBAC2 ATG2B SPATA45 TRAPPC12 DLEC1 THAP4 MRPS18C LY9 SLC7A6 ZNF346 PRP4K LPAR1 CEP128 RNF31 PDCD10 IGLV3-21 ABI3BP RNF222 ADAMTS9 FCER2 PPP2CB PPP2R5C
UBTF LRRK1 BTNL8 PHC1 CT55 CFL1 GRID1 MMP11 TOMM7 NSMCE4A GLIS3 ANAPC4 SLC26A6 ACAT1 SLC35A5 DCAF16 POPDC2 FGF12 CRB1 SCAMP3 DYM PDE4A PSME3IP1 EDC3 IGFBP1
PPDPFL RAB31 JAG2 RNASE9 RGMB COL5A1 EIF2B2 SRSF11 PHYKPL KCNA6 VPS41 DBR1 ANO2 MYL2 PKDCC SCPEP1 TLL1 UGGT1 SLC43A1 CMPK2 POGLUT2 SLC51A PRSS12 HDDC2 TMEM14B
ENPP6 ZFYVE16 NPM1 RFX4 PHACTR3 PCSK6 UNC80 PHYHD1 TFF3 IGKV3-20 ARK2C VARS2 TRBJ1-3 BRAF LASP1 KMT2C FTO VTI1A ELAVL4 BBOF1 NFKBIZ TATDN3 USP17L23 CNDP2 CMIP

Transcription factor: LMNB1 (lamin B1)
